isolated cerebellar hypoplasia/agenesis
Homo sapiens, GenCC gene-disease validity submissions

Identifier: MONDO:0008939

Genes (1):
- OXR1 (oxidation resistance 1): moderate (autosomal recessive, Ambry Genetics); strong (autosomal recessive, G2P) PMID:31785787; strong (autosomal recessive, PanelApp Australia) PMID:31785787
